microRNA set: Ccdc47
Species: Mus musculus
Database: miEAA, miRTarBase mature

microRNAs (1):
- mmu-miR-297a-5p
